GO0001105 rna polymerase ii transcription coactivator activity
Mus musculus, miEAA, miRWalk GO mature

microRNAs (13):
- mmu-miR-122-5p
- mmu-miR-135b-5p
- mmu-miR-136-5p
- mmu-miR-15a-5p
- mmu-miR-17-5p
- mmu-miR-19b-3p
- mmu-miR-1a-3p
- mmu-miR-26a-5p
- mmu-miR-30e-5p
- mmu-miR-340-5p
- mmu-miR-34b-5p
- mmu-miR-362-5p
- mmu-miR-425-5p
